P-type transmembrane transporter activity
Gallus gallus, Gene Ontology annotations

Primary active transporter that auto-phosphorylates (hence P) at a key conserved aspartate residue, generating a conformational change that allows transport of the substrate. Hydrolysis of the phosphorylated Asp residue, catalyzed by the actuator (A) domain, results in another state with occluded substrates. Upon dissociation of Mg2+ and Pi, the enzyme reverts to the initial state, in which the counter-transported substrate is released into the cytosol.

Identifier: GO:0140358
Synonyms: E1-E2 ATPase; P-type ATPase
Parent terms: is a ATPase-coupled transmembrane transporter activity
Child terms with annotated genes: P-type ion transporter activity (20)
Aspect: molecular function
Evidence codes: IEA electronic annotation

Genes annotated directly: enables, IEA (5):
ATP13A1, ATP13A2, ATP13A3, ATP13A4, ATP13A5

Further genes annotated to more specific terms (16):
ATP12A, ATP1A1, ATP1A2, ATP1A3, ATP1B1, ATP2A1, ATP2A2, ATP2A3, ATP2B1, ATP2B2, ATP2B4, ATP2C1, ATP2C2, ATP7A, ATP7B, TMEM94
